lung metastasis
Rattus norvegicus, Rat Genome Database disease ontology annotations

This disease involves transfer of a neoplasm from its primary site to the lung. Because a lung metastasis develops from some underlying cancer elsewhere in the body, it is called a secondary malignancy.

Identifier: DOID:9009121
Synonyms: lung metastases; metastatic lung disease
Parent terms: is a lung cancer; is a Neoplasm Metastasis
Evidence codes: ISO sequence orthology

Genes annotated directly (32):
- Col10a1 (collagen type X alpha 1 chain): ameliorates, ISO PMID:33324550
- Azgp1 (alpha-2-glycoprotein 1, zinc-binding): ameliorates, ISO PMID:26902423; ISO PMID:27993894
- Mir494 (microRNA 494): ameliorates, ISO PMID:25820676; ISO PMID:28055013
- Nf2 (NF2, moesin-ezrin-radixin like (MERLIN) tumor suppressor): ISO PMID:26443326
- Cblb (Cbl proto-oncogene B): severity, ISO PMID:28334634
- Cxcr4 (C-X-C motif chemokine receptor 4): ameliorates, ISO PMID:16000558; ISO PMID:18071913; ISO PMID:26498029; 1 more
- Ptprb (protein tyrosine phosphatase, receptor type, B): treatment, ISO PMID:23899555
- Ntrk3 (neurotrophic receptor tyrosine kinase 3): ameliorates, ISO PMID:20802235
- Map3k8 (mitogen-activated protein kinase kinase kinase 8): ameliorates, ISO PMID:23982215
- Tes (testin LIM domain protein): ameliorates, ISO PMID:22957844; ISO PMID:30728082
- Ca12 (carbonic anhydrase 12): ameliorates, ISO PMID:29786141
- Src (SRC proto-oncogene, non-receptor tyrosine kinase): ameliorates, ISO PMID:27078847 | treatment, ISO PMID:15753384
- Iqsec1 (IQ motif and Sec7 domain ArfGEF 1): ISO PMID:18084281
- Rictor (RPTOR independent companion of MTOR, complex 2): ISO PMID:20978191; ISO PMID:29809146
- Map3k1 (mitogen-activated protein kinase kinase kinase 1): ameliorates, ISO PMID:16568086
- Mir423 (microRNA 423): ISO PMID:30326930
- Sf3b4 (splicing factor 3B subunit 4): ISO PMID:30391496
- Ddr2 (discoidin domain receptor tyrosine kinase 2): exacerbates, ISO PMID:24556606
- Ccng1 (cyclin G1): ISO PMID:30565428
- Fosl2 (FOS like 2, AP-1 transcription factor subunit): ISO PMID:30326930
- Pagr1 (Paxip1-associated glutamate-rich protein 1): ISO PMID:33833989
- Itgav (integrin subunit alpha V): treatment, ISO PMID:20841470
- Arid2 (AT-rich interaction domain 2): exacerbates, ISO PMID:32071245
- Fasn (fatty acid synthase): ISO PMID:20604875
- Hilpda (hypoxia inducible lipid droplet-associated): ISO PMID:31142329
- Ddr1 (discoidin domain receptor tyrosine kinase 1): ISO PMID:29483153
- Adam28 (ADAM metallopeptidase domain 28): ameliorates, ISO PMID:22636800; ISO PMID:26800504
- Cttn (cortactin): ameliorates, ISO PMID:24549769
- Sox30 (SRY-box transcription factor 30): ameliorates, ISO PMID:29739711
- Chd4 (chromodomain helicase DNA binding protein 4): ameliorates, ISO PMID:28486105
- Arhgap5 (Rho GTPase activating protein 5): ISO PMID:20860838
- Rptor (regulatory associated protein of MTOR, complex 1): ISO PMID:29809146
